# Atypical NF-kappaB pathway

Organism: Homo sapiens
Source: Harmonizome dataset PID Pathways
Set type: pathway
Association: protein-pathway associations from curated pathways
Measurement: association by literature curation

Genes (17):
- ARRB2 (arrestin beta 2)
- BCL3 (BCL3 transcription coactivator)
- CSNK2A1 (casein kinase 2 alpha 1)
- CSNK2A2 (casein kinase 2 alpha 2)
- CSNK2B (casein kinase 2 beta)
- IKBKB (inhibitor of nuclear factor kappa B kinase subunit beta)
- LCK (LCK proto-oncogene, Src family tyrosine kinase)
- MAPK14 (mitogen-activated protein kinase 14)
- NFKB1 (nuclear factor kappa B subunit 1)
- NFKBIA (NFKB inhibitor alpha)
- PIK3CA (phosphatidylinositol-4,5-bisphosphate 3-kinase catalytic subunit alpha)
- PIK3R1 (phosphoinositide-3-kinase regulatory subunit 1)
- REL (REL proto-oncogene, NF-kB subunit)
- RELA (RELA proto-oncogene, NF-kB subunit)
- SRC (SRC proto-oncogene, non-receptor tyrosine kinase)
- SSPOP (SCO-spondin, pseudogene)
- SYK (spleen associated tyrosine kinase)

Link: http://public.ndexbio.org/#/network/d2dd121d-618b-11e5-8ac5-06603eb7f303
